Cited2
Mus musculus, miEAA, miRTarBase mature

microRNAs (2):
- mmu-miR-145b
- mmu-miR-200b-3p
